Structure: cranial mesenchyme
Species: Mus musculus
Database: Alliance of Genome Resources curated wild-type expression
Identifier: EMAPA:38288
Parent terms: part of head mesenchyme
Child terms with annotated genes: supraorbital mesenchyme (53); early migrating mesenchyme (51)
Aspect: anatomical structure

Genes expressed here (3):
- Zic1 (zinc finger protein of the cerebellum 1): (TS22, RNA in situ) PMID:31351040; (TS19, RNA in situ) PMID:31351040; 1 more
- Sp7 (Sp7 transcription factor 7): (TS22, immunohistochemistry) PMID:31351040
- Sox10 (SRY (sex determining region Y)-box 10): (TS17, immunohistochemistry) PMID:32984348

Further genes annotated to more specific terms (53):
- Eya1 (EYA transcriptional coactivator and phosphatase 1)
- Gng4 (guanine nucleotide binding protein (G protein), gamma 4)
- Sox6 (SRY (sex determining region Y)-box 6)
- Lmx1b (LIM homeobox transcription factor 1 beta)
- Masp1 (MBL associated serine protease 1)
- Aqp1 (aquaporin 1)
- Epha5 (Eph receptor A5)
- Ccn4 (cellular communication network factor 4)
- Fzd9 (frizzled class receptor 9)
- Veph1 (ventricular zone expressed PH domain-containing 1)
- Unc5c (unc-5 netrin receptor C)
- Frzb (frizzled-related protein)
- Nell1 (NEL-like 1)
- Sox11 (SRY (sex determining region Y)-box 11)
- Npy1r (neuropeptide Y receptor Y1)
- Sema3d (sema domain, immunoglobulin domain (Ig), short basic domain, secreted, (semaphorin) 3D)
- Ntrk2 (neurotrophic tyrosine kinase, receptor, type 2)
- Unc5b (unc-5 netrin receptor B)
- Epha7 (Eph receptor A7)
- Lamc3 (laminin gamma 3)
- Sned1 (sushi, nidogen and EGF-like domains 1)
- Erbb2 (erb-b2 receptor tyrosine kinase 2)
- Sema3c (sema domain, immunoglobulin domain (Ig), short basic domain, secreted, (semaphorin) 3C)
- Cp (ceruloplasmin)
- En1 (engrailed 1)
- Npr3 (natriuretic peptide receptor 3)
- Runx2 (runt related transcription factor 2)
- Lama1 (laminin, alpha 1)
- Adra2a (adrenergic receptor, alpha 2a)
- Wnt6 (WNT family member 6)
- Camk4 (calcium/calmodulin-dependent protein kinase IV)
- Pcdh7 (protocadherin 7)
- Myc (Myc proto-oncogene, bHLH transcription factor)
- Sorbs1 (sorbin and SH3 domain containing 1)
- Twist1 (twist basic helix-loop-helix transcription factor 1)
- Epha3 (Eph receptor A3)
- Lef1 (lymphoid enhancer binding factor 1)
- Calca (calcitonin/calcitonin-related polypeptide, alpha)
- Dcc (DCC netrin 1 receptor)
- Msx2 (msh homeobox 2)
- Msx1 (msh homeobox 1)
- Akap12 (A kinase anchor protein 12)
- Calb2 (calbindin 2)
- Zic4 (zinc finger protein of the cerebellum 4)
- Pde3a (phosphodiesterase 3A, cGMP inhibited)
- Rspo3 (R-spondin 3)
- Ephb3 (Eph receptor B3)
- Colec12 (collectin sub-family member 12)
- Gpr17 (G protein-coupled receptor 17)
- Sox9 (SRY (sex determining region Y)-box 9)
- Axin2 (axin 2)
- Zic3 (zinc finger protein of the cerebellum 3)
- A2m (alpha-2-macroglobulin)
